Set: Mouse 56 Vip
Species: Mus musculus
Database: Enrichr library Allen Brain Atlas 10x scRNA 2021
Set type: marker genes of a cell type
Resource: https://portal.brain-map.org/

Up-regulated or higher (14):
A330102I10Rik, Aff2, Akap7, Ccser1, Dlx1, Gm20642, Igsf3, Nrg3os, Pik3r1, Prxl2a, Rev3l, Sgk1, Thsd7a, Tmem196

Down-regulated or lower (193):
Akap11, Exoc4, Tmem151a, Calr, Tpt1, Zbtb7a, Fut9, Ube2e2, Ndrg3, Kcnh7, Gabbr2, Shank1, Enox1, Ptprn, Spred2, Etl4, Rap1gds1, Gabra1, Sult4a1, Efr3a, Arl3, Gas7, Ppp2ca, Dlgap2, Abr,
Slc4a10, Gpr158, Cnih2, Tubb4a, Tnik, Myo5a, Agbl4, Kcnd2, Smap1, Cacnb4, Kcna2, Pcsk2, Atrnl1, Atp2b2, Il1rapl1, Plppr4, Tenm4, Dtd1, Arf5, Gpm6b, Kcnq2, Srgap2, Eef1a2, Scn8a, Ensa,
Nckap1, Map7d2, Hecw1, Atp5mc1, Agtpbp1, Cttnbp2, Spcs1, Ap2m1, Hivep2, Sh3bgrl3, Adgrl1, Vip, Scn2b, Pkm, Chn1, Frrs1l, Ppp2r2c, Hmgb1, Unc13a, Thy1, Ppm1l, Sh3gl2, Mmd, Fbxw7, Idh3a,
Rock2, Cycs, Pgam1, Atp2b1, Arpc5l, Grin2a, Camk2b, Klf13, Wasf1, Pacsin1, Prox1, Snph, Tjp1, Prickle2, Ina, Prkca, Stx1b, Sipa1l1, Dmtn, Rasgef1a, Prkcb, Eno2, Celf5, Slc6a17, Ccdc88a,
Dynlt2a2, Cdkl5, Olfm1, Prkce, Lpgat1, Phyhip, Asap1, Samd12, Scamp1, Arfgef3, Homer1, Ryr2, Ywhaq, Jund, Mlf2, Large1, Bbln, Ogdh, Ap1s1, Arhgef9, Chmp4b, Otud7a, Ptprj, Faim2, Tuba4a,
Anp32a, Slc32a1, Tpi1, Capza2, Ubl3, Ghitm, Rbfox2, Syn1, Epb41l3, Rangap1, Nos1ap, Cbarp, Nsg1, Mrtfb, Cdip1, Cdk5r1, Clcn4, Bsn, Map1a, Stxbp5l, Tspyl1, Kcnj3, Tmod2, Unc80, Vsnl1,
Pde10a, Gls, Sptbn1, Nlk, Pbx1, Dynlt3, Asxl2, Slc22a17, Runx1t1, Cdr1os, Atp2a2, Dgki, Ncdn, Dnm1, Trio, Camkv, Rgs7, Hras, Tsc22d1, Gm10419, Hycc2, Scn1b, Grm7, Cdc50a, Mif,
Pde1a, Dlg4, Got1, Selenok, Chchd10, Pak1, B230209E15Rik, Slc8a1, Mbnl2, Ppp3cb, Smim13, Gm10684, Tspan7, Ppp1cb, Aplp1, Syt4, R3hdm1, Map2k4
